Kinase: JAK3 (Janus kinase 3)
Species: Homo sapiens
Database: KEA3, mentha library
Content: binding partners from mentha

Interacting proteins (75):
- ALK (ALK receptor tyrosine kinase)
- APOA1 (apolipoprotein A1)
- ARAF (A-Raf proto-oncogene, serine/threonine kinase)
- BAG2 (BAG cochaperone 2)
- CAPN2 (calpain 2)
- CCNL2 (cyclin L2)
- CCT2 (chaperonin containing TCP1 subunit 2)
- CCT3 (chaperonin containing TCP1 subunit 3)
- CCT4 (chaperonin containing TCP1 subunit 4)
- CCT6A (chaperonin containing TCP1 subunit 6A)
- CCT8 (chaperonin containing TCP1 subunit 8)
- CD247 (CD247 molecule)
- CD3E (CD3 epsilon subunit of T-cell receptor complex)
- CD81 (CD81 molecule)
- CDK1 (cyclin dependent kinase 1)
- CDK4 (cyclin dependent kinase 4)
- CENPC (centromere protein C)
- COX4I1 (cytochrome c oxidase subunit 4I1)
- CRY1 (cryptochrome circadian regulator 1)
- CSNK1E (casein kinase 1 epsilon)
- CXCR4 (C-X-C motif chemokine receptor 4)
- DECR1 (2,4-dienoyl-CoA reductase 1)
- DHX16 (DEAH-box helicase 16)
- ERBB3 (erb-b2 receptor tyrosine kinase 3)
- GEMIN6 (gem nuclear organelle associated protein 6)
- GNAS (GNAS complex locus)
- GPATCH8 (G-patch domain containing 8)
- GTF2B (general transcription factor IIB)
- IKBKG (inhibitor of nuclear factor kappa B kinase regulatory subunit gamma)
- IL2RG (interleukin 2 receptor subunit gamma)
- IL4R (interleukin 4 receptor)
- IL7R (interleukin 7 receptor)
- INPP5B (inositol polyphosphate-5-phosphatase B)
- IRS1 (insulin receptor substrate 1)
- JAK1 (Janus kinase 1)
- JAK2 (Janus kinase 2)
- KHDRBS1 (KH RNA binding domain containing, signal transduction associated 1)
- KIT (KIT proto-oncogene, receptor tyrosine kinase)
- LEPR (leptin receptor)
- LNX1 (ligand of numb-protein X 1)
- LYSMD2 (LysM domain containing 2)
- MAGED2 (MAGE family member D2)
- MRPL23 (mitochondrial ribosomal protein L23)
- MTF2 (metal response element binding transcription factor 2)
- MYO18A (myosin XVIIIA)
- NAP1L1 (nucleosome assembly protein 1 like 1)
- NAP1L4 (nucleosome assembly protein 1 like 4)
- NMI (N-myc and STAT interactor)
- PKM (pyruvate kinase M1/2)
- PRMT5 (protein arginine methyltransferase 5)
- PTK2B (protein tyrosine kinase 2 beta)
- RAB11A (RAB11A, member RAS oncogene family)
- RAB11B (RAB11B, member RAS oncogene family)
- RAB11FIP2 (RAB11 family interacting protein 2)
- RNPS1 (RNA binding protein with serine rich domain 1)
- SHB (SH2 domain containing adaptor protein B)
- SOCS3 (suppressor of cytokine signaling 3)
- SPTLC1 (serine palmitoyltransferase long chain base subunit 1)
- SRRM2 (serine/arginine repetitive matrix 2)
- STAM (signal transducing adaptor molecule)
- STAM2 (signal transducing adaptor molecule 2)
- STAT3 (signal transducer and activator of transcription 3)
- STAT5A (signal transducer and activator of transcription 5A)
- STAT5B (signal transducer and activator of transcription 5B)
- STAT6 (signal transducer and activator of transcription 6)
- STUB1 (STIP1 homology and U-box containing protein 1)
- TAF1 (TATA-box binding protein associated factor 1)
- TCP1 (t-complex 1)
- TNPO3 (transportin 3)
- TUBA4A (tubulin alpha 4a)
- TUBB1 (tubulin beta 1 class VI)
- TYK2 (tyrosine kinase 2)
- UBR5 (ubiquitin protein ligase E3 component n-recognin 5)
- UHRF2 (ubiquitin like with PHD and ring finger domains 2)
- WDR46 (WD repeat domain 46)
